Organism: Mus musculus
Source: Gene Ontology annotations
Aspect: biological process
Evidence codes: IC inferred by curator

Genes annotated directly (1):
- Ccr7 (C-C motif chemokine receptor 7): involved in, IC PMID:12200351

Further genes annotated to more specific terms (2):
- Ccl19 (C-C motif chemokine ligand 19)
- Ccl21a (C-C motif chemokine ligand 21 (serine))

GO term: regulation of dendritic cell dendrite assembly
Any process that modulates the frequency, rate or extent of dendritic cell dendrite assembly.
Identifier: GO:2000547
Parent terms: is a regulation of plasma membrane bounded cell projection assembly
Regulates: regulates dendritic cell dendrite assembly
Child terms with annotated genes: negative regulation of dendritic cell dendrite assembly (1); positive regulation of dendritic cell dendrite assembly (1)
